Organism: Homo sapiens
Source: Enrichr library Pfam InterPro Domains
Set type: genes whose proteins contain a domain or belong to a family
Resource: ftp://ftp.ebi.ac.uk/pub/databases/interpro/

Genes (11):
- AGO1 (argonaute RISC component 1)
- AGO2 (argonaute RISC catalytic component 2)
- AGO3 (argonaute RISC catalytic component 3)
- AGO4 (argonaute RISC component 4)
- DICER1 (dicer 1, ribonuclease III)
- IPR003100
- PIWIL1 (piwi like RNA-mediated gene silencing 1)
- PIWIL2 (piwi like RNA-mediated gene silencing 2)
- PIWIL3 (piwi like RNA-mediated gene silencing 3)
- PIWIL4 (piwi like RNA-mediated gene silencing 4)
- TOPAZ1 (testis and ovary specific TOPAZ 1)

Set: PAZ
